cyclic-GMP-AMP hydrolase activity
Macaca mulatta, Gene Ontology annotations

Catalysis of the reaction: cyclic GMP-AMP + 2 H2O = AMP + GMP.

Identifier: GO:0106177
Parent terms: is a hydrolase activity, acting on acid anhydrides, in phosphorus-containing anhydrides
Aspect: molecular function
Evidence codes: IBA biological aspect of ancestor; IEA electronic annotation

Genes annotated directly (2):
- ENPP3 (ectonucleotide pyrophosphatase/phosphodiesterase 3): enables, IEA
- ENPP1 (ectonucleotide pyrophosphatase/phosphodiesterase 1): enables, IBA; IEA
